Organism: Drosophila melanogaster
Source: GTRD 18.06 (part 2 of 2)
Method: at least one ChIP-seq meta-cluster of the factor in the promoter, -1000 to +100 bp from the transcription start site

Bound genes, continued:
Fdh, fdl, Fdx1, Fdx2, FeCH, Fem-1, Fen1, feo, Fgop2, fh, Fhos, Fib, Fibp, Fic, fidipidine, Fign, Fim, Fip1, fipi, Fis1, Fit1, Fit2, Fitm, Fkbp12, Fkbp39,
Fkbp59, fl(2)d, Flacc, Flad1, FLASH, flfl, fliI, fln, Flo2, flw, Fmr1, fmt, Fnta, foi, for, FoxK, Fpgs1, Fpps, fra, frc, FRG1, frj, Frl, frtz, fry,
fs(1)h, fs(1)K10, fs(1)N, fs(1)Yb, Fs(2)Ket, fs(2)ltoPP43, fsd, Fsn, ftz-f1, fu, FucT6, Fur1, fwd, fwe, fy, fz3, fz4, fzr, fzy, g, G9a, GAA1, Gabat, GABPI, galectin,
Galk, galla-1, galla-2, Galphai, Galphao, Galphaq, Galphas, GalT1, gammaCOP, gammaSnap1, gammaSnap2, gammaTub37C, GAPcenA, Gapdh1, GAPsec, Gapvd1, Gar1, garz, Gas41, GatA, GATAd, GatB, GatC, gb, gbb,
Gbeta13F, Gbeta5, Gbeta76C, GC1, GCC185, GckIII, gcl, Gclc, Gclm, Gcn2, GCS1, GCS2alpha, GCS2beta, Gdap1, Gdap2, Gdi, gdl, Ge-1, gek, Gem2, geminin, Gen, Gfat2, gfzf, Gga,
Ggamma1, ghi, gig, GIIIspla2, Gint3, Girdin, gish, Git, Gk1, Gk2, gkt, GLaz, GlcAT-I, GlcAT-S, GlcT, Gle1, glec, Glg1, GlnRS, glo, Glo1, Glos, glu, GluProRS, Glyat,
GlyRS, Glys, GM130, Gmap, Gmer, GMF, Gmppb, GNBP3, Gnf1, Gnpat, Gnptab, gnu, gny, goe, Golgin104, Golgin245, Golgin84, Golgin97, Gorab, Gos28, Got1, Got2, Gp150, Gp210, Gp93,
Gpat4, Gpdh1, Gpdh3, GPHR, gpp, Gprk1, Gprk2, Gr61a, Gr63a, Graf, GramD1B, Grasp65, grau, Grip128, Grip71, Grip75, Grip84, Grip91, gro, grp, Grp170, grsm, Grx5, Gs1l, GstE13,
GstE14, GstO1, GstO2, GstT1, GstT3, Gtpx, gudu, Gug, gukh, gus, gw, gwl, GXIVsPLA2, Gyc76C, Gyf, gzl, H, Hacd2, Hacl, Hakai, hang, Hap40, Haspin, Hat1, hay,
HBS1, Hcf, Hcs, hd, HDAC1, HDAC3, HDAC4, HDAC6, hdm, hebe, Hecw, heix, Hel25E, Hel89B, Helz, Hem, HemK1, HemK2, Hen1, hep, heph, her, HERC2, Herc4, Herp,
Hers, Hexim, hfp, hfw, Hgsnat, Hil, Hinfp, HINT1, HIP, HIP-R, Hip1, Hip14, HipHop, Hipk, HIPP1, Hira, His2Av, His3.3A, His3.3B, His3:CG31613, His4:CG31611, His4r, HisCl1, HisRS, hiw,
HLH4C, Hmbs, Hmgcl, Hmgcr, Hmgs, Hmr, Hmt-1, Hmt4-20, Hmu, hng1, hng2, HnRNP-K, Ho, hob, holn1, homer, hook, hop, Hou, HP1b, HP1c, HP4, HP5, Hpf1, Hph,
hpo, hppy, Hpr1, hpRNA:CR18854, hpRNA:CR32207, hpRNA:CR33940, HPS1, HPS4, Hr39, Hr78, Hr96, Hrb27C, Hrb87F, Hrb98DE, Hrd3, hrg, hrm, Hrs, Hs2st, Hs6st, Hsc70-3, Hsc70-4, Hsc70-5, Hsdl2, Hsepi,
Hsf, Hsl, Hsp110, Hsp60A, Hsp68, Hsp83, HSPBAP1, HSPC300, htk, HtrA2, hts, htt, Hus1-like, HUWE1, Hyccin, hyd, Hydr1, Hydr2, Hyls1, hyx, hzg, I-2, IBIN, ICA69, Ice1,
Ice2, icln, ida, Ide, Idh, Idh3a, Idh3b, Idi, if, ifc, Ifrd1, IFT43, IFT52, IFT57, ihog, IKKbeta, IKKepsilon, IleRS, IleRS-m, Ilk, imd, Iml1, Impbeta11, inaE, inc,
Incenp, indra, Indy, Ing3, Ing5, Ino80, INPP5E, InR, IntS1, IntS10, IntS11, IntS12, IntS14, IntS2, IntS3, IntS4, IntS6, IntS8, Invadolysin, Ip259, IPIP, Ipk1, Ipk2, iPLA2-VIA, Ipo9,
Ipp, Ir31a, Ir40a, Ir60b, Ir60e, Ir76a, Irbp, Irbp18, Irc, Ire1, Irp-1A, Irp-1B, Iru, IscU, Isha, Ist1, Iswi, ItgaPS5, Itgbn, Itpr, ix, jagn, janA, janB, jar,
Jarid2, Jasper, jb, jet, JhI-21, jigr1, JIL-1, jing, JMJD4, JMJD5, JMJD6, JMJD7, Jon65Ai, Josd, Jra, JTBR, jub, jumu, Jupiter, jvl, Jwa, Kap-alpha1, Kap-alpha3, Kap3, Karybeta3,
Kat60, kat80, Kaz, kcc, Kcmf1, KdelR, Kdm2, Kdm3, Kdm4B, Kdm5, kdn, Kdsr, Keap1, Kebab, kek4, kel, ken, kermit, key, Khc, Khc-73, kibra, Kif3C, kin17, kipf,
kis, kkv, klar, Klc, KLHL18, Klp10A, Klp31E, Klp3A, Klp64D, Klp67A, Klp68D, Klp98A, Kmn1, ko, koi, Kots, Kpc1, Kpc2, Kr-h2, kra, kraken, kri, Krn, KrT95D, krz,
ksh, ksr, kst, kto, Ku80, Kua, kud, kug, kuk, Kul, kune, kuz, Kyat, kz, l(1)10Bb, l(1)G0004, l(1)G0289, l(1)G0320, l(2)05287, l(2)05714, l(2)09851, l(2)34Fd, l(2)37Bb, l(2)dtl, l(2)gd1,
l(2)k01209, l(2)k05819, l(2)k09022, l(2)k09848, l(2)k09913, l(2)k10201, l(2)k14505, l(2)SH0834, l(3)04053, l(3)05822, l(3)07882, l(3)72Dn, l(3)73Ah, l(3)76BDm, l(3)87Df, l(3)L1231, l(3)mbt, l(3)psg2, L2HGDH, La, Lac, lace, Lam, Lamp1, Lamtor1,
Lamtor2, Lamtor4, LanB1, lap, Lap1, Lar, lark, larp, Larp4B, Larp7, Las, Lasp, lbk, LBR, Lcp9, Ldaf1, ldbr, lds, Leash, lectin-22C, lectin-24Db, lectin-33A, Lerp, Letm1, LeuRS,
LeuRS-m, levy, lgs, Lhr, lic, lig, lili, lilli, LIMK1, lin, lin-52, Lint-1, Lint-O, Liprin-alpha, Liprin-beta, Lipt1, Lipt2, Lis-1, Lk6, Lkb1, lmgA, lmgB, Lmpt, lncRNA:CR32027, lncRNA:CR32368,
lncRNA:CR32582, lncRNA:CR33963, lncRNA:CR41257, lncRNA:CR42549, lncRNA:CR42646, lncRNA:CR42657, lncRNA:CR42861, lncRNA:CR43130, lncRNA:CR43144, lncRNA:CR43148, lncRNA:CR43241, lncRNA:CR43242, lncRNA:CR43256, lncRNA:CR43496, lncRNA:CR43685, lncRNA:CR43686, lncRNA:CR43765, lncRNA:CR43808, lncRNA:CR43830, lncRNA:CR43857, lncRNA:CR43900, lncRNA:CR43958, lncRNA:CR43967, lncRNA:CR43989, lncRNA:CR43995,
lncRNA:CR44068, lncRNA:CR44078, lncRNA:CR44092, lncRNA:CR44103, lncRNA:CR44127, lncRNA:CR44209, lncRNA:CR44285, lncRNA:CR44294, lncRNA:CR44299, lncRNA:CR44316, lncRNA:CR44392, lncRNA:CR44417, lncRNA:CR44440, lncRNA:CR44441, lncRNA:CR44458, lncRNA:CR44517, lncRNA:CR44518, lncRNA:CR44536, lncRNA:CR44556, lncRNA:CR44662, lncRNA:CR44712, lncRNA:CR44759, lncRNA:CR44784, lncRNA:CR44809, lncRNA:CR44814,
lncRNA:CR44826, lncRNA:CR44831, lncRNA:CR44895, lncRNA:CR44966, lncRNA:CR44986, lncRNA:CR44994, lncRNA:CR45168, lncRNA:CR45181, lncRNA:CR45187, lncRNA:CR45201, lncRNA:CR45212, lncRNA:CR45221, lncRNA:CR45277, lncRNA:CR45298, lncRNA:CR45321, lncRNA:CR45433, lncRNA:CR45444, lncRNA:CR45463, lncRNA:CR45471, lncRNA:CR45472, lncRNA:CR45473, lncRNA:CR45474, lncRNA:CR45475, lncRNA:CR45478, lncRNA:CR45517,
lncRNA:CR45530, lncRNA:CR45618, lncRNA:CR45632, lncRNA:CR45660, lncRNA:CR45670, lncRNA:CR45939, lncRNA:CR45973, lncRNA:CR46064, lncRNA:CR46119, lncRNA:CR46257, lncRNA:CR46258, lncRNA:CR46268, lncRNA:flam, lncRNA:Hsromega, lncRNA:mimi, lncRNA:roX2, Lnk, Lnpk, loco, loj, lolal, loqs, lost, LPCAT, Lpin,
Lpt, lqf, lqfR, Lrch, LRP1, Lrp4, Lrpprc2, LRR, Lrr47, Lrrk, Lsd-1, LSm-4, LSm1, Lsm10, Lsm12a, LSm3, LSm7, lsn, Lst8, lt, Ltn1, LTV1, lute, lva, lwr,
LysRS, Lztr1, m-cup, M1BP, M6, Mad, Mad1, mad2, Madm, maf-S, Maf1, MAGE, Magi, mago, MagR, magu, mahe, mahj, mam, MAN1, Manf, Map205, Map60, MAPk-Ak2, Mapmodulin,
Marf, Marf1, mars, mask, Mat1, Mat89Ba, mats, Mau2, Max, mbc, MBD-like, MBD-R2, mbf1, mbm, mbo, Mbs, mbt, Mccc1, Mccc2, Mcm10, Mcm2, Mcm3, Mcm5, Mcm6, Mcm7,
MCPH1, Mcr, MCTS1, MCU, Mdh1, Mdh2, mdlc, mdu, mdy, me31B, Med, MED1, MED10, MED11, MED14, MED15, MED16, MED17, MED19, MED20, MED21, MED22, MED23, MED24, MED25,
MED26, MED27, MED28, MED30, MED31, MED4, MED6, MED7, MED8, MED9, Mef2, mEFG1, mEFTs, mEFTu1, Megf8, mei-217, mei-218, mei-38, mei-41, mei-P22, mei-P26, mei-S332, mei-W68, Meics, meigo,
Mekk1, Meltrin, Membrin, Men-b, MEP-1, Mer, Mesh1, MESK2, MESR4, MESR6, Met, MetRS, MetRS-m, Mettl14, Mettl2, Mettl3, Mettl4, Mettl5, Mfap1, Mfe2, mfrn, MFS10, MFS15, MFS16, MFS17,
MFS18, Mgat1, Mgat2, Mgat3, Mgat4a, mge, mgr, Mgtor, mh, Mhcl, mi, Mi-2, mia, mib1, mib2, Mic26-27, Mical, MICAL-like, MICU1, mIF3, Miga, milt, mim, Mink, mio,
mip120, mip130, mip40, mir-11182, mir-2496, mir-303, mir-308, mir-318, mir-34, mir-3641, mir-3643, mir-3645, mir-4910, mir-4911, mir-4912, mir-4918, mir-4942, mir-4949, mir-4957, mir-4974, mir-4980, mir-9380, mir-9381, mir-9384, mir-982,
mir-994, mir-995, Miro, Mis12, Mitofilin, mkg-p, Mkk4, Mkp, MKP-4, Mkrn1, Mks1, Mlc-c, mld, mldr, mle, Mlf, Mlh1, MME1, Mms19, mms4, mmy, Mnat9, mnb, MnM, Mnn1,
Mnt, Mo25, Mob2, Mob4, Moca-cyp, Mocs1, Mocs2A, Mocs2B, mod, mod(mdg4), Moe, mof, moi, Mondo, mop, mor, mora, morgue, Mos, Mov10, Mpc1, Mpcp2, Mpp6, Mppe, Mps1,
mr, mre11, mRF1, MRG15, MrgBP, Mrgn1, mri, mrj, Mrm2, mrn, mRNA-cap, MRP, mRpL1, mRpL10, mRpL11, mRpL12, mRpL13, mRpL14, mRpL15, mRpL16, mRpL17, mRpL18, mRpL19, mRpL2, mRpL22,
mRpL23, mRpL24, mRpL27, mRpL3, mRpL30, mRpL32, mRpL33, mRpL34, mRpL35, mRpL37, mRpL38, mRpL39, mRpL4, mRpL40, mRpL41, mRpL42, mRpL44, mRpL45, mRpL47, mRpL48, mRpL49, mRpL50, mRpL51, mRpL52, mRpL53,
mRpL54, mRpL55, mRpL9, mRpS11, mRpS14, mRpS16, mRpS17, mRpS18A, mRpS18B, mRpS18C, mRpS21, mRpS22, mRpS23, mRpS25, mRpS28, mRpS29, mRpS30, mRpS31, mRpS34, mRpS6, mRpS7, Mrtf, mrva, ms(3)K81, msb1l,
MSBP, msd1, Msh6, msk, msl-1, msl-2, msl-3, msn, Msp300, msps, mst, Mst36Fa, Mst85C, Mt2, mt:CoII, mt:CoIII, mt:ND3, mt:ND5, mt:tRNA:Ala-TGC, mt:tRNA:Arg-TCG, mt:tRNA:Gly-TCC, mt:tRNA:His-GTG, mt:tRNA:Leu-TAA, mt:tRNA:N, mt:tRNA:Ser-TGA,
mt:tRNA:Tyr-GTA, MTA1-like, Mtap, Mtch, mtd, mTerf3, mTerf5, MTF-1, mtgo, mth, mthl1, mthl14, mthl15, mthl2, mthl7, Mtl, mtm, Mtmr6, mTor, Mtp, Mtpalpha, MTPAP, Mtpbeta, Mtr3, Mtr4,
mts, mtsh, mtSSB, mTTF, mtTFB2, mu2, mub, muc, mud, Mul1, Mulk, Mur2B, mura, mus101, mus201, mus301, mus304, mus312, mus81, muskelin, mute, Muted, Mvd, Mvk, Mvl,
mxc, mxt, Myb, Mybbp1A, myd, Myd88, myo, Myo31DF, Myo61F, MYPT-75D, mys, Mys45A, Myt1, N, Naa15-16, Naa20A, Naa30A, Naa35, Naa40, Naa60, Naa80, Nab2, Nacalpha, nAChRbeta3, NaCP60E,
Nadk1a, Nadk1b, Nadk2, Nadsyn, Nak, nan, nanos, NANS, Nap1, NaPi-III, Naprt, Nasp, NAT1, Naus, Naxe, Nbr, nbs, NC2alpha, NC2beta, Nca, ncd, nclb, ncm, Ncoa6, Nct,
ND-13A, ND-13B, ND-15, ND-18, ND-19, ND-20, ND-23, ND-24, ND-30, ND-39, ND-49, ND-51, ND-75, ND-ACP, ND-AGGG, ND-ASHI, ND-B12, ND-B14, ND-B14.5A, ND-B14.5B, ND-B14.7, ND-B15, ND-B16.6, ND-B17, ND-B17.2,
ND-B18, ND-B22, ND-B8, ND-MLRQ, ND-MNLL, ND-MWFE, ND-PDSW, ND-SGDH, Ndae1, Ndc1, Ndc80, Ndf, Ndfip, NdufA3, NdufV3, neb, Neb-cGP, Nedd4, Nedd8, nej, Nelf-A, NELF-B, Nelf-E, Nemp, Neos,
Nep1, Nep7, Nepl3, Nepl8, nero, nes, nesd, neur, Nf-YA, Nf-YB, Nf-YC, Nf1, NFAT, Nhe3, NHP2, Nin, ninaB, ninaG, NiPp1, Nipped-A, Nipped-B, Nipsnap, NitFhit, nito, NKAIN,
Nle, Nlp, nmd, Nmd3, Nmda1, Nmdmc, nmdyn-D6, Nmnat, nmo, Nmt, Nnf1a, Nnf1b, Nnk, Noa36, Noc1, Noc2, Noc3, nocte, nod, noi, nom, Non1, Non2, Non3, nonA,
nonA-l, nonC, Nop10, Nop17l, Nop56, Nop60B, nopo, Nopp140, norpA, not, Not1, Not10, Not11, Not3, NP15.6, Npc1a, Npc2a, Npc2b, Npc2e, Nph, Npl4, Nprl2, Nprl3, Nrd1, Nrg,
Nrx-1, Nrx-IV, Ns1, Ns2, Ns3, NSD, Nse1, Nse4, Nsf2, nsl1, nSMase, nst, Nsun2, Nt5a, Nt5c, Ntan1, ntc, Ntf-2, Ntf-2r, Nthl1, Ntmt, NTPase, NtR, Nuak, Nubp1,
Nubpl, NUCB1, nudC, nudE, nuf, Nuf2, Nufip, Nup107, Nup133, Nup153, Nup154, Nup160, Nup188, Nup205, Nup214, Nup35, Nup358, Nup37, Nup43, Nup44A, Nup50, Nup54, Nup58, Nup62, Nup75,
Nup93-1, Nup93-2, Nup98-96, Nurf-38, nwk, nxf2, Nxf3, nxf4, Nxt1, O-fut2, oaf, obe, Obp47b, Obp93a, Ocrl, Oda, Odj, Oga, Ogdh, Ogg1, ohgt, okr, omd, Opa1, Opbp,
opm, or, Or67b, Or9a, Orai, orb, orb2, Orc2, Orc3, Orc4, Orc5, Orc6, Orcokinin, orion, ORMDL, Orp8, osa, Osbp, Oseg1, osi, Ost48, OstDelta, Ostgamma, Ote, ova,
ox, OXA1L, oxt, oys, p, p115, p120ctn, p23, p24-1, P32, p38a, p38b, p47, p53, P58IPK, P5CDh1, P5cr, P5cr-2, pAbp, Pabp2, pad, Paf-AHalpha, pain, Paip1, Paip2,
Pak, Pak3, Pal1, pall, pan, PAN2, PAN3, Panx, papi, PAPLA1, Papst2, par-1, par-6, Parg, Paris, park, Parp1, parvin, pasha, pasi1, pasi2, Pask, Past1, Pat1, Patj,
Patr-1, Patronin, Patsas, pav, Pax, pbl, Pbp49, Pbp95, Pc, Pcd, Pcf11, pch2, PCID2, Pcif1, pck, Pcl, pcm, PCNA, PCNA2, pcs, pcx, Pcyt1, PDCD-5, Pde11, Pde9,
pdgy, Pdha, Pdhb, Pdk, Pdp, pds5, Pdss2, Pdxk, PDZ-GEF, Pect, Pef, PEK, pen-2, peng, Pep, Pex1, Pex10, Pex11c, Pex12, Pex13, Pex14, Pex16, Pex19, Pex2, Pex3,
Pex5, Pex6, Pez, Pfdn1, Pfdn2, Pfdn4, Pfdn5, Pfdn6, Pfk, Pfrx, Pgam5, Pgant1, Pgant3, Pgant35A, Pgant4, Pgant5, Pgant6, Pgant7, PGAP1, PGAP2, PGAP3, PGAP5, Pgd, Pgi, Pgk,
Pgls, Pglym78, Pgm2a, PGRP-LD, PGRP-LE, PGS1, Phae1, Phax, Phb1, Phb2, PheRS-m, Phf5a, Phf7, PhKgamma, Phm, pho, phr, phr6-4, Phs, phtf, PI31, Pi3K21B, Pi3K68D, Pi3K92E, Pi4KIIIalpha,
pic, PICK1, pico, pie, Piezo, Pif1, Pif1A, Pif1B, PIG-A, PIG-B, PIG-C, PIG-G, PIG-H, PIG-K, PIG-L, PIG-M, PIG-N, PIG-O, PIG-P, PIG-Q, PIG-T, PIG-U, PIG-V, PIG-Wa, PIG-Wb,
PIG-Z, pigeon, Pih1D1, pim, Pink1, Pino, pins, PIP4K, pippin, pira, Pis, Pisd, pit, pita, Pits, Pitslre, piwi, Pka-C1, Pka-C3, Pka-R1, Pka-R2, pkaap, Pkc98E, Pkn, Plap,
Plc21C, PLCXD, Pldn, Plekhm1, PlexA, PlexB, Pli, pll, Plod, Plp, plu, plx, Plzf, PMCA, Pmi, Pmm2, PMP34, Pms2, Pmvk, Pngl, PNKP, Pnn, PNPase, pns, pnut,
PNUTS, Poc1, pod1, poe, Pof, PolA1, PolA2, PolD1, PolD3, POLDIP2, PolE1, PolE2, PolE4, PolG1, PolG2, PolH, PolI, polo, PolQ, Polr1A, Polr1B, Polr1C, Polr1D, Polr1E, Polr1F,
Polr1H, Polr2A, Polr2B, Polr2C, Polr2D, Polr2E, Polr2F, Polr2G, Polr2H, Polr2J, Polr2K, Polr2L, Polr2M, Polr3A, Polr3B, Polr3C, Polr3D, Polr3F, Polr3G, Polr3H, Polr3I, Polr3K, PolrMT, polybromo, PolZ1,
PolZ2, Pomp, pon, pont, Pop1, Pop2, Pop4, Pop5, por, porin, POSH, Pp1-87B, Pp1alpha-96A, Pp2A-29B, Pp2B-14D, Pp2C1, Pp4-19C, ppan, Ppat-Dpck, Ppcdc, Ppcs, PpD3, ppk29, ppk5, ppl,
PPO3, Ppox, PPP1R15, PPP4R2r, pps, Ppt1, Ppt2, PpV, PQBP1, pr, prage, PRAS40, Prat, prd1, pre-mod(mdg4)-AA, pre-mod(mdg4)-AB, pre-mod(mdg4)-AD, pre-mod(mdg4)-AE, pre-mod(mdg4)-B, pre-mod(mdg4)-C, pre-mod(mdg4)-E, pre-mod(mdg4)-G, pre-mod(mdg4)-H, pre-mod(mdg4)-I, pre-mod(mdg4)-J,
pre-mod(mdg4)-K, pre-mod(mdg4)-L, pre-mod(mdg4)-N, pre-mod(mdg4)-O, pre-mod(mdg4)-P, pre-mod(mdg4)-T, pre-mod(mdg4)-U, pre-mod(mdg4)-V, pre-mod(mdg4)-W, pre-mod(mdg4)-X, pre-mod(mdg4)-Y, pre-mod(mdg4)-Z, prel, Prestin, prg, Prim2, primo-1, PRL-1, prod, promL, Prosalpha2, Prosalpha3, Prosalpha4, Prosalpha5, Prosalpha6,
Prosalpha7, Prosbeta1, Prosbeta2, Prosbeta2R2, Prosbeta3, Prosbeta4, Prosbeta5, Prosbeta6, Prosbeta7, Prp18, Prp19, Prp3, Prp31, Prp38, Prp39, Prp40, Prp4k, Prp5, Prp6, Prp8, Prtl99C, prtp, Prx2, Prx3, Prx4,
Prx5, Prx6a, Psa, Psf1, Psf2, Psf3, Psi, psidin, PSMG1, Psn, psq, pst, Pten, pths, Ptip, PTP-ER, Ptp10D, Ptp4E, Ptp52F, Ptp61F, Ptp69D, Ptpa, Ptpmeg, PTPMT1, puc,
puf, pug, pum, puml, Pur-alpha, Pus1, Pus10, Pus7, put, Pvr, px, Pxt, pyd, pygo, PyK, Pym, Pyroxd1, pzg, QIL1, qkr54B, qkr58E-1, qkr58E-2, qkr58E-3, qless, qm,
qtc, r, r-l, r2d2, Rab1, Rab10, Rab14, Rab18, Rab19, Rab2, Rab21, Rab23, Rab26, Rab27, Rab3-GAP, Rab30, Rab35, Rab39, Rab3GAP1, Rab4, Rab40, Rab5, Rab6, Rab7, Rab8,
Rabex-5, RabGGTa, RabGGTb, RabX1, RabX6, Rac1, Rack1, Rad17, Rad23, rad50, Rad60, Rad9, Rae1, Raf, RAF2, RagA-B, RagC-D, Rai1, Rala, RalGPS, Ran, Ranbp16, Ranbp21, RanBP3, RanBPM,
RanGAP, Rap1, Rap2l, raptor, ras, Ras64B, Ras85D, RasGAP1, raskol, rasp, Rassf, RASSF8, Rat1, Ravus, rb, Rb97D, Rbbp5, Rbcn-3A, Rbcn-3B, Rbf, Rbf2, Rbfox1, Rbm13, Rbp1, Rbp1-like,
Rbpn-5, Rbsn-5, Rca1, Rcc1, Rcd-1, Rcd2, Rcd4, Rcd5, rdgA, rdgBbeta, rdx, rec, RecQ4, RecQ5, ReepA, ReepB, Reepl1, ref(2)P, Ref1, REG, Reg-2, Regnase-1, regucalcin, Rel, Remo,
rempA, Reps, REPTOR, REPTOR-BP, retm, Rev1, RfC3, RfC38, RfC4, RFeSP, Rfk, Rfx, rg, Rga, rgr, Rh4, Rhau, rhea, Rheb, rho-4, rho-7, Rho1, RhoBTB, RhoGAP100F, RhoGAP15B,
RhoGAP19D, RhoGAP1A, RhoGAP54D, RhoGAP68F, RhoGAP71E, RhoGAP92B, RhoGAP93B, RhoGAPp190, RhoGDI, RhoGEF3, RhoGEF4, RhoU, Rhp, ric8a, Rich, rictor, Rif1, rig, Rilpl, Rim2, rin, Rint1, RIOK1, RIOK2, Rip11,
Ripalpha, rl, Rlb1, Rlip, RluA-2, Rm62, Rme-8, RN-tre, RNASEK, RNaseX25, RNaseZ, Rnb, Rnf11, Rnf146, RNF220, rngo, rnh1, rno, Rnp4F, RnpS1, RnrL, RnrS, ro, robl, robls54B,
robo1, Roc1a, Roc2, rod, Roe1, rogdi, roh, Rok, Root, Rop, roq, row, Rox8, RPA1, Rpe, Rpi, rpk, RpL10, RpL10Ab, RpL11, RpL12, RpL13, RpL13A, RpL14, RpL15,
RpL17, RpL18, RpL18A, RpL19, RpL21, RpL22, RpL23, RpL23A, RpL24, RpL24-like, RpL26, RpL27, RpL27A, RpL28, RpL29, RpL3, RpL30, RpL31, RpL32, RpL34a, RpL34b, RpL35, RpL35A, RpL36, RpL36A,
RpL37-1, RpL37A, RpL38, RpL39, RpL4, RpL40, RpL41, RpL5, RpL6, RpL7, RpL7-like, RpL7A, RpL8, RpL9, RpLP0, RpLP0-like, RpLP1, RpLP2, Rpn1, Rpn10, Rpn11, Rpn12, Rpn13, Rpn2, Rpn3,
Rpn5, Rpn6, Rpn7, Rpn8, Rpn9, Rpp14a, Rpp20, Rpp21, Rpp25, Rpp30, RpS10b, RpS11, RpS13, RpS14a, RpS14b, RpS15, RpS15Aa, RpS15Ab, RpS16, RpS17, RpS18, RpS19a, RpS19b, RpS2, RpS20,
RpS21, RpS23, RpS24, RpS25, RpS26, RpS27, RpS27A, RpS28a, RpS28b, RpS29, RpS3, RpS30, RpS3A, RpS4, RpS5a, RpS6, RpS7, RpS8, RpS9, Rpt1, Rpt2, Rpt3, Rpt3R, Rpt4, Rpt5,
Rpt6, Rpt6R, Rrp4, Rrp42, Rrp45, Rrp46, Rrp47, Rrp5, Rrp6, Rs1, Rsf1, Rsph1, rswl, Rtc1, RtcB, Rtel1, rtet, Rtf1, RtGEF, Rtnl1, rtv, Rubicon, rudhira, rumi, rump,
rush, rut, rux, RYBP, S, S1P, S2P, S6k, S6kII, S6KL, SA1, Sac1, Saf-B, Saf6, SAK, Sam-S, SamDC, san, Sans, Sap-r, Sap130, Sap30, Sap47, Sar1, Sara,
Sas-4, Sas-6, Sas10, sav, sax, Saysd1, sba, Sbat, Sbds, Sbf, sbr, Sc2, SC35, scaf6, SCaMC, Scamp, SCAP, SCAR, scaRNA:MeU5-C46, scaRNA:MeU5-G38, SCCRO, SCCRO3, SCCRO4, Sce, sced,
scf, Scgalpha, Scgbeta, Schip1, schlank, Scm, scny, SCOT, Scox, ScpX, scra, scramb1, scramb2, scrib, Scsalpha1, ScsbetaA, ScsbetaG, scu, sd, Sdc, SdhA, Sdhaf3, SdhB, SdhBL, SdhC,
SdhD, sds22, Sec10, Sec13, Sec15, Sec16, Sec20, Sec22, Sec23, Sec24AB, Sec24CD, Sec3, Sec31, Sec61alpha, Sec61beta, Sec61gamma, Sec63, Sec71, Sec8, Secp43, SecS, sei, sel, SelG, SelR,
SelT, Sem1, Sema1b, Sema2a, senju, Septin1, Septin2, Septin4, Septin5, SERCA, Serinc, SerT, sesB, Set, Set1, Set2, Set8, Setd3, Setx, sev, SF1, SF2, Sf3a1, Sf3a2, Sf3b1,
Sf3b2, Sf3b3, Sf3b5, Sf3b6, sfl, Sfmbt, Sfp24F, Sfp26Ad, Sfxn2, Sgf29, sgg, sgl, sgll, Sgt, Sgt1, Sh3beta, SH3PX1, shams, Shark, Shawn, Shc, shg, shi, Shmt, shot,
shrb, shtd, shu, shv, sicily, sick, side-VII, sigmar, Sik3, Sil1, sima, simj, Sin1, Sin3A, sina, sinu, sip1, sip2, sip3, Sirt1, Sirt2, Sirt4, Sirt6, Sirt7, Sirup,
siz, Sk2, skd, Ski6, Skp2, SkpA, SkpB, sktl, sky, sl, slam, Slbp, Slc25A46a, Sld5, sle, slgA, Slh, sli, Slik, slim, Slimp, Slip1, SLIRP2, sll, Slmap,
slmb, slmo, slo, sloth1, sloth2, slpr, Slu7, slx1, smash, SmB, SMC1, SMC2, SMC3, SMC6, SmD1, SmD2, SmD3, SmE, SmF, smg, Smg5, Smg6, smid, Smn, smo,
Smox, Sms, SMSr, Smurf, Smyd4-4, Smyd5, snama, Snap24, Snap29, Snapin, sncRNA:204, sncRNA:641, sncRNA:649, sncRNA:CR43603, snf, SNF4Agamma, sno, Snoo, snoRNA:185, snoRNA:229, snoRNA:291, snoRNA:2R:9445205, snoRNA:2R:9445410, snoRNA:gcl-a, snoRNA:Irbp-a,
snoRNA:M, snoRNA:Me18S-A1576, snoRNA:Me18S-A469, snoRNA:Me18S-C1096, snoRNA:Me18S-C1366, snoRNA:Me18S-C1831, snoRNA:Me18S-C419, snoRNA:Me18S-G1620, snoRNA:Me18S-U1356a, snoRNA:Me28S-A1666a, snoRNA:Me28S-A2113, snoRNA:Me28S-A3407a, snoRNA:Me28S-A774a, snoRNA:Me28S-A774b, snoRNA:Me28S-C2645a, snoRNA:Me28S-C2645b, snoRNA:Me28S-C2645c, snoRNA:Me28S-C3227a, snoRNA:Me28S-C3227b, snoRNA:Me28S-G2173, snoRNA:Me28S-G3081a, snoRNA:Me28S-G3253, snoRNA:Me28S-G3255a, snoRNA:Me28S-G980, snoRNA:Me28S-U2134a,
snoRNA:Me28S-U2134b, snoRNA:Me28S-U3344a, snoRNA:Or-aca2, snoRNA:Or-aca5, snoRNA:Or-CD11a, snoRNA:Or-CD11b, snoRNA:Or-CD11c, snoRNA:Or-CD8, snoRNA:Psi18S-1086, snoRNA:Psi18S-1275, snoRNA:Psi18S-1295, snoRNA:Psi18S-920, snoRNA:Psi18S-996, snoRNA:Psi28S-1153, snoRNA:Psi28S-1232, snoRNA:Psi28S-2444, snoRNA:Psi28S-2562, snoRNA:Psi28S-2626, snoRNA:Psi28S-2648, snoRNA:Psi28S-2949, snoRNA:Psi28S-3308, snoRNA:Psi28S-3342, snoRNA:U14:30Ea, snoRNA:U3:9B, snoRNA:U49:66Da,
Snp, Snr1, Snrk, snRNA:LU, snRNA:U1:95Ca, snRNA:U4:39B, snRNA:U5:35D, snRNA:U5:63BC, snRNP-U1-70K, snRNP-U1-C, SNRPG, Snx16, Snx17, Snx27, Snx3, Snx6, snz, Socs16D, Socs36E, Socs44A, Sod1, Sod2, sofe, sol, solo,
Son, sordd1, Sos, sowah, Sox102F, SoYb, sp3, spag, spartin, spas, Spase12, Spase22-23, Spase25, Spc105R, Spc25, spd-2, spdi, SpdS, Spec2, spel1, spen, Spf30, Spf45, spg, Spg7,
spi, spict, spidey, spin, Spindly, spirit, Sply, Spn, spn-A, spn-B, spn-D, spn-E, spn-F, Spn27A, Spn55B, Spn88Eb, spoon, Spp, SppL, Spps, Spred, Sps1, Sps2, Spt, Spt-I,
Spt20, Spt3, spt4, Spt5, Spt6, Spt7, Sptz, Spx, sqd, sqh, Sqor, squ, sra, Sras, Src42A, Src64B, SREBP, Srg3, srl, Srlp, Srp14, Srp19, Srp54, Srp54k, Srp72,
Srp9, SrpRalpha, SrpRbeta, Srrm1, Srrm234, srw, Sry-alpha, Sry-beta, Sry-delta, Ssadh, Ssb-c31a, Ssdp, Sse, ssh, Ssl1, ssp, ssp2, ssp3, SsRbeta, Ssrp, sstn, Ssu72, ssx, sta, stac,
Stam, Start1, stas, Stat92E, stau, stc, stck, ste24a, step, sti, stil, Stim, Sting, Stip1, stj, stl, Stlk, stmA, Stoml2, strat, Strip, Strump, Stt3A, Stt3B, STUB1,
sturkopf, stwl, stx, Su(dx), su(f), Su(fu), Su(H), Su(P), su(sable), Su(Tpl), Su(var)2-10, Su(var)2-HP2, Su(var)205, Su(var)3-3, Su(var)3-7, su(w[a]), Su(z)12, sub, subdued, sug, Sugb, Sulf1, Sumo, sun, sunn,
superdeath, Sur-8, Surf1, Surf4, Surf6, SuUR, Suv3, Svil, Svip, svr, sw, swa, SWIP, Swip-1, swm, sws, Swt1, sxc, Sxl, Syb, syd, Syn2, Synd, Syngr, Synj,
Sys1, Syt14, Syx13, Syx16, Syx17, Syx18, Syx1A, Syx5, Syx6, Syx7, Syx8, T48, Tab2, tacc, Taf1, Taf10, Taf10b, Taf11, Taf12, Taf13, TAF1B, TAF1C-like, Taf2, Taf3, Taf4,
Taf5, Taf6, Taf7, Taf9, tai, Tailor, Tak1, Taldo, tamo, Tango10, Tango11, Tango14, Tango2, Tango5, Tango6, Tango9, tank, tant, Tao, Tap42, tapas, Tapdelta, Targ3, Task7, Tasp1,
tay, Taz, Tbc1d15-17, TBC1D16, Tbc1d22, TBC1D23, TBC1D5, Tbc1d8-9, Tbca, Tbcb, Tbcc, Tbcd, Tbce, Tbp, TBPH, Tcs1, Tcs3, Tcs4, Tcs5, Tcs6, Tctp, Tdg, Tdrd3, tea, tef,
tefu, tej, Tes, tex, TFAM, Tfb1, Tfb4, Tfb5, TfIIA-L, TfIIA-S, TfIIB, TfIIEalpha, TfIIEbeta, TfIIFalpha, TfIIFbeta, TfIIS, Tg, Tgi, tgo, Tgs1, Tgt, TH1, THADA, THG, tHMG1,
tHMG2, tho2, thoc5, thoc6, thoc7, thr, ThrRS, Tif-IA, Tim10, Tim17b, Tim17b1, Tim23, Tim8, Tim9a, timeout, tinc, Tip60, Tis11, tko, tkv, Tlk, Tm1, TM4SF, TM9SF2, TM9SF3,
TM9SF4, Tmem131, Tmem18, Tmem214, TMEM216, Tmem43, Tmem63, Tmep, Tmf, Tmhs, tmod, Tmtc3, Tmx3, Tnks, Tnpo, Tnpo-SR, toc, tok, Tom20, Tom40, Tom7, Tom70, Tomosyn, Top1, Top2,
Top3alpha, Top3beta, Topors, TORIP, Torsin, tos, TP53INP, Tpc1, TpnC73F, TppII, Tpr2, Tpst, Tpt, tra, tra2, Traf6, tral, TRAM, Trap1, Trax, trbd, trbl, trc, Trc8, Trf,
Trf2, Trf4-1, Trf4-2, trio, Trissin, Trl, Trm1, Trm7-32, Trmt112, Trmt6, Trmt61, tRNA:Ala-AGC-2-8, tRNA:Gly-TCC-1-2, tRNA:His-GTG-1-2, tRNA:His-GTG-1-3, tRNA:Leu-TAA-2-1, tRNA:Met-CAT-1-1, tRNA:Pro-CGG-2-3, tRNA:Trp-CCA-2-2, tRNA:Trp-CCA-2-4, tRNA:Trp-CCA-2-6, Trp1, Trpgamma, Trpm, TrpRS,
trr, Trs20, Trs31, trsn, trus, trx, Trxr1, TrxT, Try29F, Ts, Tsc1, Tsen15, Tsen2, Tsen34, Tsen54, Tsf2, TSG101, Tsp26A, Tsp39D, Tsp42Ed, Tsp42Ee, Tsp86D, Tsp96F, Tsp97E, tsr,
Tsr1, tsu, Ttc1, Ttc19, Ttc7, Ttd14, tth, Tti1, TTLL12, TTLL15, TTLL4A, TTLL4B, TTLL5, ttv, tty, tub, tud, Tudor-SN, tum, tun, Tusp, tweek, twf, twin, twr,
tws, Txl, tyf, tyn, TyrRS, TyrRS-m, tzn, U2A, U2af38, U2af50, U3-55K, U4-U6-60K, Uba1, Uba2, Uba3, Uba4, Uba5, Ubc10, Ubc2, Ubc4, Ubc6, Ubc7, UbcE2H, UbcE2M, Ube3a,
Ube4A, Ube4B, Ubi-p5E, Ubi-p63E, ubl, UBL3, Ublcp1, Ubqn, Ubr1, Ubr3, Uch, Uch-L5, Uck, Ucp4A, udd, udt, Uev1A, uex, Ufc1, Ufd1, Ufd4, Ufl1, Ugalt, Uggt, UGP,
Ugt316A1, Ugt35D1, Uhg1, Uhg2, Uhg3, Uhg4, Uhg5, Uhg8, Ulp1, unc, unc-104, Unc-115a, unc-119, unc-13, unc-4, unc-5, Unc-76, Unc50, uncNacbeta, und, unk, uno, Unr, Upf1, Upf2,
upSET, Uqcc1, UQCR-11, UQCR-14, UQCR-6.4, UQCR-C1, UQCR-C2, UQCR-Q, uri, Urm1, Uros1, Use1, Usf, ush, usp, Usp1, Usp10, Usp12-46, Usp14, Usp15-31, Usp16-45, Usp2, Usp20-33, Usp30, Usp32,
Usp39, Usp47, Usp5, Usp7, Utx, Uvrag, Uxs, Uxt, uzip, ValRS, ValRS-m, Vamp7, Vang, vap, Vap33, vas, Vav, veli, velo, Veneno, vers, Vha100-1, Vha100-2, Vha13, Vha14-1,
Vha16-1, Vha16-5, Vha26, Vha36-1, Vha55, Vha68-1, Vha68-2, VhaAC39-1, VhaAC45, VhaM9.7-a, VhaM9.7-b, VhaM9.7-c, VhaPPA1-1, VhaSFD, Vhl, viaf, vib, vig, vig2, vih, vimar, Vinc, vir, vis, vito,
vlc, Vlet, vls, Vml, vnc, Vps11, Vps13, Vps13D, Vps16A, Vps16B, Vps2, Vps20, Vps24, Vps25, Vps26, Vps28, Vps29, Vps33B, Vps35, Vps36, Vps37B, Vps39, Vps4, Vps45, Vps50,
Vps52, Vps53, Vps60, Vps8, vret, Vrp1, vsg, Vsp37A, Vsx1, Vta1, vtd, Vti1a, wac, wake, wap, wapl, wash, WASp, waw, Wbp2, wcd, wcy, wda, wdb, Wdfy2,
wdn, Wdr24, Wdr33, Wdr37, Wdr59, Wdr62, WDR79, Wdr81, Wdr82, Wdr92, wds, Wee1, wek, wfs1, wge, wgn, wkd, wls, wmd, Wnk, woc, wol, wrd, wrm1, wrm2,
WRNexo, wts, wuho, wus, X11L, x16, Xbp1, Xe7, xit, XNP, Xpac, Xpc, Xpd, XRCC1, Xrcc2, Xxylt, yata, yellow-f2, yem, Yeti, Yip1d1, yki, Ykt6, YL-1, YME1L,
Yod1, Ype, Ypel, yps, yrt, Ythdc1, Ythdf, ytr, z, Zaf1, ZAP3, Zasp66, ZC3H3, Zcchc7, zda, Zdhhc8, zetaCOP, zf30C, Zfrp8, Zif, Zip102B, Zip48C, Zip88E, Zip99C, ZIPIC,
Zir, Ziz, Zmynd8, Zn72D, ZnT35C, ZnT49B, ZnT63C, ZnT77C, ZnT86D, zpg, Zpr1, zuc, Zw10, Zwilch, Zyx

Factor: Cap-H2 (Chromosome associated protein H2)
